Organism: Mus musculus
Source: miEAA, miRPathDB GO Biological process mature

microRNAs (3):
mmu-miR-1a-3p, mmu-miR-206-3p, mmu-miR-222-3p

microRNA set: cleavage involved in rRNA processing
